GO term: histone H2AS1 kinase activity
Species: Canis lupus familiaris
Database: Gene Ontology annotations
Description: Catalysis of the reaction: histone H2A-serine (position 1) + ATP = histone H2A-phosphoserine (position 1) + ADP. This reaction is the addition of a phosphate group to the serine residue at position 1 of histone H2A.
Identifier: GO:0044024
Synonyms: histone kinase activity (H2A-S1 specific); histone serine kinase activity (H2A-S1 specific); histone-serine kinase activity (H2A-S1 specific)
Parent terms: is a protein serine/threonine kinase activity; is a histone H2A kinase activity
Aspect: molecular function
Evidence codes: IEA electronic annotation

Genes annotated directly (1):
- RPS6KA5 (ribosomal protein S6 kinase A5): enables, IEA
